# eukaryotic translation initiation factor 3 complex, eIF3e

Organism: Canis lupus familiaris
Source: Gene Ontology annotations
Aspect: cellular component
Evidence codes: IBA biological aspect of ancestor; IEA electronic annotation

An eukaryotic translation initiation factor 3 complex that contains the PCI-domain protein eIF3e.

Genes annotated directly (2):
- EIF3A (eukaryotic translation initiation factor 3 subunit A): part of, IBA; IEA
- EIF3E (eukaryotic translation initiation factor 3 subunit E): part of, IEA

Identifier: GO:0071540
Synonyms: eIF3e-containing eukaryotic translation initiation factor 3 complex
Parent terms: is a eukaryotic translation initiation factor 3 complex
